Organism: Homo sapiens
Source: DisGeNET, all sources
Class: Disease or Syndrome

Score below 0.1, mostly text-mined (25):
TGFB1, TP53, BAX, KLF5, CDKN2A, NQO1, EGF, HSPA5, KCNH2, LLGL2, ODC1, PDCD1, VIM, WNT1, LPAR2, PTTG1, IPO13, CD274, SMOX, HHIP, GATA5, BHLHA15, MIR484, CCAT1, H3P10

Disease: Gastric dysplasia
UMLS: C0267111
